extracellular matrix protein binding
Drosophila melanogaster, Gene Ontology annotations

Binding to a protein that is part of an extracellular matrix.

Identifier: GO:1990430
Parent terms: is a protein binding
Aspect: molecular function
Evidence codes: IPI physical interaction

Genes annotated directly (2):
- if (inflated): contributes to, IPI with Tig PMID:7924982
- mys (myospheroid): contributes to, IPI with Tig PMID:7924982
